Organism: Homo sapiens
Source: Orphanet rare diseases and associated genes

Associated genes (4):
- COL12A1 (collagen type XII alpha 1 chain): disease-causing germline mutation(s) (gain of function), PMID:24334769 PMID:24334604
- COL6A1 (collagen type VI alpha 1 chain): disease-causing germline mutation(s), PMID:20301676
- COL6A2 (collagen type VI alpha 2 chain): disease-causing germline mutation(s), PMID:20301676
- COL6A3 (collagen type VI alpha 3 chain): disease-causing germline mutation(s), PMID:20301676

Disease: Bethlem muscular dystrophy
A form of congenital muscular dystrophy characterized by a congenital to childhood onset of progressive proximal muscle weakness, joint contractures, and potential respiratory insufficiency in adulthood.
Identifier: ORPHA:610
Parent terms: is a Collagen VI-related congenital muscular dystrophy; is a Progressive muscular dystrophy
